Organism: Homo sapiens
Source: Harmonizome dataset DepMap CRISPR Gene Dependency
Set type: cell line
Association: gene-cell line associations by sensitivity of cell line to gene knockdown
Measurement: relative cell proliferation

Genes (527):
TMEM107, F2RL3, SIX3, KCNK6, PDHX, ENAM, PAMR1, OR10H3, RGS9BP, SCFD2, MFSD6L, FJX1, RNF222, TRIM44, ADPGK, ABCG5, TRPM1, HNRNPAB, CXCL5, PITX1, SLC23A1, RCHY1, PPP1R14A, LGI4, AJAP1,
GARRE1, MUC6, NRG1, PLEKHG2, TRIM77, TMEM131, HTR1E, CRYGS, FOXP1, B3GNT3, NLRC5, SFXN5, POMC, ABHD14B, NAT8, SELENBP1, CISH, MMP15, MYO10, STPG4, DENND2A, GIPC2, CIB3, DYNLT2B, ZNF467,
TSLIG3C, GSX2, FBXO27, ITIH4, GCM1, GIMAP1, BORCS6, ARHGEF15, SIRT2, FYCO1, PLVAP, SFMBT1, SKOR2, NXNL1, NCCRP1, PAPSS1, RAB8B, INSC, SLC25A33, TIGD6, SLC10A4, HNRNPDL, GJC2, MAPT, GSK3A,
ANG, LCN9, ANKLE1, SLC5A5, GRPR, TMEM132A, ARL14EP, COMP, PDE4C, ANGPTL6, ARVCF, S1PR2, TLN2, H1-7, JARID2, GAS1, ADGRF5, MCC, WDR88, STX1B, PPP2R3A, CHP1, PRXL2C, ABCA1, TMEM86A,
GPSM3, XPNPEP2, ACKR1, SYT7, SLC2A11, ZNF302, SUCO, ITGA3, CD164, USP19, ITPR3, MCOLN1, LAPTM4B, P2RX7, SLC10A7, CCDC116, EPCIP, AMFR, FXYD3, ZNF599, ZFP30, TREML1, CLPSL2, GNRHR, ADORA1,
RLN3, LGALS4, TMPRSS12, RYR1, SHMT1, SLC25A44, GMFG, VPS37C, CUX2, REG1A, ICMT, PSTPIP1, NLRP10, TNS3, SPTBN5, TSPO2, PODXL2, OR1I1, SLC7A10, DENND6A, FGD3, LGALS7B, HPDL, EBI3, GRTP1,
TWF2, CA7, PRR23B, TSPAN18, AREG, SPOCK1, RASD1, UPK1A, CSF1, STBD1, ALDH1L1, COL7A1, FAM120AOS, EPHA8, ERBB3, TP63, ZNF444, JMJD8, GNAT1, ABCA4, KCND3, COL22A1, PTPN6, TMEM87A, BSDC1,
DLL3, TMCO4, ADAMTSL4, ANKRD54, CASKIN2, PCDHA1, TLR9, NOTCH3, ALOXE3, DUSP26, POU3F3, SCO1, RASGRP4, SSR2, OR2S2, BMP15, CPNE2, MST1R, PRKACA, CACNA1D, KIDINS220, C19orf12, KCNJ4, LIN37, CD151,
MOG, TACR2, NPR1, CAT, POMGNT2, VPS37D, RAB8A, P3H2, BMAL2, CATSPERG, PRR5L, IFNE, BST2, CATSPERE, ADAMTS14, AMN1, RNASE1, FCRLB, WDR45, FMNL1, DCAF11, CHRNA9, AMIGO2, LGI3, PLAGL1,
DRD1, ZSWIM7, IQCF2, OR8K1, ECM1, BTG2, PTPRF, SLC51A, UGT2B28, ARHGAP33, LINGO4, S100A8, NWD1, ARFGAP2, G3BP1, NACC2, CCL23, TPM4, IQCF3, LRRC25, HTRA4, CGAS, RARG, CD5L, USP15,
TPPP3, SLC29A3, XPR1, IFI30, ZC3HAV1L, FAM181B, TM7SF2, EGFLAM, STH, TMEM53, RXFP4, ROR2, ST6GAL2, IGFL2, PSAP, KLF4, TROAP, SMIM21, SNCG, TMEM147, BNIP3L, ZNF652, TSPAN17, GRHL2, ITGA11,
RBL2, NBPF3, B3GNT8, RHOH, CORO2B, FBXO40, PPP4R4, ABHD12B, JSRP1, HNRNPUL2, EPC2, BNC1, ITGB1, ALOX15, CDH24, COL9A1, GK5, HNRNPD, CLEC12A, BNIPL, GPD1L, PLEKHA7, GAL3ST1, PTPRG, OPRL1,
BEST4, C19orf44, MUC20, PIAS3, ARMC12, BRD1, NFE2L2, ABHD11, CNP, SPMIP6, TCFL5, NPC1, RRAGD, GJB3, TUSC2, MS4A14, LYSMD1, KRABD2, ZNF24, RPRD2, GCK, TNFRSF19, DCAF8, TSR3, RCC2,
PPP1R1C, PGLYRP4, MOB3C, ARHGAP24, SNCB, VSX2, SPI1, ERBB2, ARRDC2, NCK2, ANKRD33, TAFA3, PSD2, HSF4, SPOPL, COL4A4, MUC4, CEP97, PAK1, NAP1L5, VOPP1, KRT36, TIAM2, UBXN4, TIMM17A,
INHBA, RNF113B, TOGARAM2, CNGA2, HCST, HAPLN4, RPS6KL1, TAPT1, CFAP77, PENK, CARS2, CD5, MYO15A, TAPBPL, SLC67A1, EXT1, CNTROB, STX16, SLC17A4, UQCC2, SCNN1B, PCDH10, MPV17L2, KLHL25, PMM2,
CNOT7, SLC22A8, OR4N5, SLC44A3, KEAP1, DNPH1, APBA1, HAGH, HOPX, STARD8, CGA, HCRTR1, SURF4, TGFBRAP1, SPMAP2L, NPAS4, LCE3B, ATP1B3, MAN1C1, ERICH4, PIK3R5, FLG2, EREG, SPATA46, KLHL34,
RPUSD3, ATP1A4, FASN, ABCC11, NDUFA5, OTX1, RBM6, PRICKLE4, CRNN, ABTB2, CSF3, MGAT3, YAF2, NTSR1, TAC3, CHRNA7, MPST, GPR148, CYP19A1, TCEANC2, RCOR2, RAB37, SNAI2, TMEM174, AKR1A1,
CCDC159, KCNK12, PDSS1, CHODL, INKA1, RAB17, LAP3, RTKN, CORIN, GZMH, ACTL6B, TGIF1, ASIC3, HABP4, CCL27, ARAP1, SETD6, STX7, SLC13A4, OR2W3, S100A2, FBLN7, HACD1, PLEKHA8, AUH,
ZFP36L2, SYBU, TSPAN15, SYNDIG1L, DYSF, PTAR1, BEX1, SFTA2, OLIG1, ZFX, ACOT7, OR4C46, CDKN2C, NT5E, ADRB1, ADAM30, SERPINA12, OTOA, DNAJB6, FXYD7, LNPK, ACACA, HPS5, PLAAT3, CHPF2,
CASTOR1, TMEM202, KCNC4, CERKL, GET4, COA3, ANKRD16, EPS15L1, SPACA1, STX8, NKX6-3, LCE3C, HSD17B12, RFXANK, BORCS8, KPLCE, NAXE, HPS1, CHDH, CETP, IQCN, SLC22A12, GPR137, NELL2, BTNL3,
TMEM45B, CASR, SYNDIG1, SERGEF, PDHA1, NRXN2, FOXB2, CLEC4G, POC1A, BIRC6, MTARC1, GRSF1, NEUROG1, ZNF366, NOTO, GOLGA8N, PI4KB, KLHDC8B, PMVK, ZSWIM4, ZNF19, MFGE8, PKHD1, CCER2, TSPAN2,
CASP14, PRSS50

Set: HCC95
Link: https://depmap.org/portal/cell_line/ACH-000454
